Relations of Homo sapiens NPLOC4 in curated interaction databases, through Pathway Commons

NPLOC4 interacts with ADK (BioGRID) [PMID 26389662]; ADORA1 (BioGRID) [PMID 33961781]; ADRB2 (BioGRID) [PMID 23798571]; ADSL (BioGRID) [PMID 22863883]; ALG10B (IntAct/BioGRID) [PMID 28514442, 33961781]; AMFR (BioGRID) [PMID 21636303, 32614325]; ARHGAP24 (BioGRID) [PMID 36168627]; ARMC9 (BioGRID) [PMID 22863883]; ASNS (BioGRID) [PMID 26344197]; ASPSCR1 (BioGRID) [PMID 18775313, 26389662, 33961781]; ATF1 (BioGRID) [PMID 26344197]; ATG9A (IntAct/BioGRID) [PMID 28514442, 33961781]; BCAP31 (BioGRID) [PMID 34079125]; BRD4 (BioGRID) [PMID 32416067]; BTRC (BioGRID) [PMID 24429874]; CANX (IntAct/BioGRID) [PMID 29568061]; CAP1 (BioGRID) [PMID 26344197]; CBS (BioGRID) [PMID 22863883]; CCNF (BioGRID) [PMID 36114006]; CD2AP (BioGRID) [PMID 26344197]; CDC25A (BioGRID) [PMID 24429874]; CDC42 (BioGRID) [PMID 31478661]; CEP128 (IntAct/BioGRID) [PMID 26638075]; CFTR (IntAct) [PMID 36012204]; CLRN2 (BioGRID) [PMID 33961781].
NPLOC4 interacts with CYP19A1 (IntAct/BioGRID) [PMID 28514442, 33961781]; CYP2C9 (BioGRID) [PMID 34079125]; CYP8B1 (BioGRID) [PMID 33961781]; DCTN1 (IntAct/BioGRID) [PMID 26638075]; DDA1 (BioGRID) [PMID 37689310]; DNAAF5 (BioGRID) [PMID 22863883]; DPP9 (BioGRID) [PMID 22863883]; DR1 (BioGRID) [PMID 22863883]; DXO (BioGRID) [PMID 31164795]; E2F3 (IntAct) [PMID 22157815]; EDEM1 (BioGRID) [PMID 32423001]; EFTUD2 (BioGRID) [PMID 28515276]; EGLN3 (BioGRID) [PMID 26972000]; EIF4A3 (BioGRID) [PMID 22863883]; ELAVL1 (BioGRID) [PMID 19322201]; ENO1 (BioGRID) [PMID 22658674]; ENTREP3 (IntAct/BioGRID) [PMID 28514442]; ERCC6 (BioGRID) [PMID 31722399]; ETNK2 (BioGRID) [PMID 26186194, 33961781]; EZH2 (BioGRID) [PMID 24457600, 36517590]; FADS1 (BioGRID) [PMID 33961781]; FADS3 (IntAct/BioGRID) [PMID 28514442]; FAF1 (IntAct/DIP/BioGRID) [PMID 18775313, 21645854, 21914798, 23293021, 26389662, 28443643 and 1 more]; FAF2 (IntAct/BioGRID) [PMID 18775313, 26389662]; FBXO32 (BioGRID) [PMID 33462405].
NPLOC4 interacts with FKBP10 (BioGRID) [PMID 22863883]; FLOT1 (BioGRID) [PMID 22939629]; FNTB (BioGRID) [PMID 22863883]; FUS (BioGRID) [PMID 26344197]; GARS1 (BioGRID) [PMID 26344197]; GET4 (BioGRID) [PMID 33961781]; GJD3 (BioGRID) [PMID 34079125]; GLUL (BioGRID) [PMID 28320958]; GZMK (BioGRID) [PMID 20876349]; HECW2 (BioGRID) [PMID 24163370]; HERC5 (BioGRID) [PMID 34147029]; HNRNPK (BioGRID) [PMID 26344197]; HNRNPL (BioGRID) [PMID 22939629, 26344197, 28611215]; HNRNPR (BioGRID) [PMID 22939629]; HSPA1A (BioGRID) [PMID 32687490]; HSPA1B (BioGRID) [PMID 32687490]; HSPA7 (BioGRID) [PMID 32687490]; IFITM3 (IntAct/BioGRID) [PMID 30833792]; IFT56 (BioGRID) [PMID 26389662]; IFT74 (BioGRID) [PMID 26389662]; ISG15 (BioGRID) [PMID 34599178]; KBTBD4 (BioGRID) [PMID 33417871]; KCNA2 (BioGRID) [PMID 33961781]; KCNC4 (IntAct/BioGRID) [PMID 28514442, 33961781]; KCNK16 (IntAct/BioGRID) [PMID 26186194, 28514442, 33961781].
NPLOC4 interacts with KCTD10 (BioGRID) [PMID 31280863]; KDELR1 (IntAct/BioGRID) [PMID 28514442, 33961781]; LMNA (BioGRID) [PMID 22412018]; LPP (BioGRID) [PMID 22863883]; LRRC73 (BioGRID) [PMID 33961781]; LRRK2 (IntAct) [PMID 31046837]; MAP3K1 (BioGRID) [PMID 25260751]; MCM2 (BioGRID) [PMID 25963833]; METTL1 (BioGRID) [PMID 22863883]; MOV10 (BioGRID) [PMID 22658674]; MRPL19 (BioGRID) [PMID 22939629]; MRPS9 (BioGRID) [PMID 22939629]; MTMR12 (BioGRID) [PMID 26344197]; MTPN (BioGRID) [PMID 22939629, 26344197]; NAA40 (BioGRID) [PMID 33916271]; NDUFS2 (BioGRID) [PMID 33961781]; NDUFS3 (BioGRID) [PMID 26344197]; NEDD8 (BioGRID) [PMID 35831314]; NFKBIA (BioGRID) [PMID 24248593]; NSFL1C (BioGRID) [PMID 18775313, 26389662, 35552390]; NTRK1 (BioGRID) [PMID 25921289]; NUB1 (BioGRID) [PMID 35831314]; NXF1 (BioGRID) [PMID 22658674]; OR10H1 (BioGRID) [PMID 33961781]; OR6M1 (BioGRID) [PMID 33961781].
NPLOC4 interacts with OR6T1 (BioGRID) [PMID 33961781]; P2RY6 (IntAct/BioGRID) [PMID 30833792]; PALS1 (IntAct) [PMID 33845483]; PDE12 (BioGRID) [PMID 22863883]; PDLIM5 (BioGRID) [PMID 22863883]; PICALM (BioGRID) [PMID 26344197]; PINK1 (BioGRID) [PMID 31300519]; PKM (BioGRID) [PMID 22863883]; PLEKHA4 (BioGRID) [PMID 31091453]; PLIN3 (BioGRID) [PMID 22863883]; PPIB (BioGRID) [PMID 35831314]; PPP1R15B (BioGRID) [PMID 29599191]; PRKN (BioGRID) [PMID 35256949, 35509820]; PRNP (BioGRID) [PMID 36543142]; PSEN2 (IntAct/BioGRID) [PMID 28514442]; PTCHD3 (BioGRID) [PMID 33961781]; PTPRF (BioGRID) [PMID 26344197]; PTPRH (BioGRID) [PMID 28675297]; PXMP2 (BioGRID) [PMID 34079125]; PYCR2 (BioGRID) [PMID 26389662]; RAD23B (BioGRID) [PMID 22863883]; RAF1 (BioGRID) [PMID 16364241, 36244648]; RECQL4 (BioGRID) [PMID 29229926]; RHBDD1 (BioGRID) [PMID 31177093]; RNF185 (BioGRID) [PMID 32614325].
NPLOC4 interacts with RPRD1A (BioGRID) [PMID 22863883]; RPRD1B (BioGRID) [PMID 22863883]; RPS27A (BioGRID) [PMID 35271311]; RRM2 (BioGRID) [PMID 26344197]; SAE1 (BioGRID) [PMID 22863883]; SDC3 (BioGRID) [PMID 28675297]; SEC61B (BioGRID) [PMID 32788342, 34079125]; SEL1L3 (BioGRID) [PMID 33961781]; SELENOS (BioGRID) [PMID 17872946]; SH3KBP1 (BioGRID) [PMID 26344197]; SIDT2 (BioGRID) [PMID 33961781]; SLC16A11 (IntAct) [PMID 28666119]; SLC17A2 (IntAct/BioGRID) [PMID 28514442, 33961781]; SLC2A2 (BioGRID) [PMID 33961781]; SLC32A1 (BioGRID) [PMID 33961781]; SLC38A6 (BioGRID) [PMID 26186194]; SLC5A12 (BioGRID) [PMID 33961781]; SLC5A4 (BioGRID) [PMID 33961781]; SLC6A5 (BioGRID) [PMID 33961781]; SLX9 (BioGRID) [PMID 35271311]; SMURF1 (BioGRID) [PMID 30335548]; SPRTN (BioGRID) [PMID 23042607]; SRP14 (BioGRID) [PMID 22863883]; SSB (BioGRID) [PMID 22863883, 35271311]; ST7 (BioGRID) [PMID 29395067].
NPLOC4 interacts with SURF2 (BioGRID) [PMID 22863883]; SV2C (BioGRID) [PMID 33961781]; SVIP (BioGRID) [PMID 17872946]; TGFBR2 (IntAct/BioGRID) [PMID 28443643, 32814053]; TMEM31 (BioGRID) [PMID 33961781]; TMEM62 (BioGRID) [PMID 26186194, 33961781]; TMEM63A (BioGRID) [PMID 33961781]; TMT1A (BioGRID) [PMID 34079125]; TMUB1 (BioGRID) [PMID 35961308]; TP53 (BioGRID) [PMID 32807901]; TP53BP1 (BioGRID) [PMID 34144977]; TRIM13 (IntAct/BioGRID) [PMID 28514442, 33961781]; TRIM14 (BioGRID) [PMID 29053956]; TRIM25 (BioGRID) [PMID 29117863]; TRIM67 (BioGRID) [PMID 36215168]; TRIP10 (BioGRID) [PMID 26389662]; TXNDC12 (BioGRID) [PMID 35831314]; UBA1 (IntAct/BioGRID) [PMID 25260751, 26344197]; UBA2 (BioGRID) [PMID 22863883]; UBA52 (BioGRID) [PMID 35271311]; UBAC2 (BioGRID) [PMID 26389662]; UBB (BioGRID) [PMID 35271311]; UBC (IntAct/BioGRID) [PMID 12644454, 16196087, 17070805, 17550899, 18775313, 25752573 and 4 more]; UBE2N (IntAct) [PMID 25260751]; UBE2V1 (IntAct) [PMID 25260751].
NPLOC4 interacts with UBE3A (BioGRID) [PMID 22863883]; UBL4A (IntAct/BioGRID) [PMID 19615732]; UBQLN2 (BioGRID) [PMID 22863883, 33277362]; UBXN1 (IntAct/BioGRID) [PMID 18775313, 35831314]; UBXN10 (IntAct/BioGRID) [PMID 18775313, 26389662]; UBXN11 (BioGRID) [PMID 18775313]; UBXN6 (BioGRID) [PMID 22337587]; UBXN7 (IntAct/BioGRID) [PMID 18775313, 26389662, 35831314]; UBXN8 (IntAct/BioGRID) [PMID 18775313]; UFD1 (IntAct/DIP/BioGRID/HPRD) [PMID 11574150, 15371428, 16322459, 17202270, 18586029, 18775313 and 12 more]; UFM1 (BioGRID) [PMID 22863883]; USP13 (IntAct/BioGRID) [PMID 19615732]; VCP (IntAct/DIP/BioGRID) [PMID 15371428, 16234241, 17872946, 18586029, 18775313, 20414249 and 23 more]; VCPIP1 (IntAct/BioGRID) [PMID 19615732, 26389662]; VPS26B (IntAct/BioGRID) [PMID 32296183]; WDR4 (BioGRID) [PMID 22863883]; WIPI2 (BioGRID) [PMID 35389758]; YOD1 (BioGRID) [PMID 19818707]; ZFAND2B (BioGRID) [PMID 24160817]; ZRANB1 (BioGRID) [PMID 35944360].
NPLOC4 is in a complex with FAF1 (IntAct) [PMID 11740563, 12847084, 14681455, 17202270, 22232657, 23226521 and 3 more]; FAF2 (IntAct) [PMID 14681455, 22232657, 28819009, 35408984, 36825201]; NEDD8 (CORUM) [PMID 24019527]; NUB1 (CORUM) [PMID 24019527]; UBXN1 (IntAct) [PMID 14681455, 18775313, 33712450, 36825201]; UBXN7 (IntAct) [PMID 14681455, 22466964, 28274878, 36329031, 36825201]; UFD1 (IntAct/CORUM) [PMID 10811609, 11740563, 12847084, 14681455, 17202270, 18775313 and 11 more]; VCP (IntAct) [PMID 10811609, 11740563, 12847084, 14681455, 17202270, 18775313 and 10 more].